Organism: Caenorhabditis elegans
Source: WormEnrichr library Coexpression Predicted GO Biological Process 2018
Set type: genes predicted for the term from their co-expression with genes already linked to it

Genes (200):
mml-1 tom-1 ckr-2 egl-10 cal-4 pde-4 exc-5 C18B12.4 snt-3 ida-1 tax-6 flp-9 gar-1 kcnl-2 ncx-4 K09E9.4 saeg-1 gpa-3 tbc-8 marc-5 ncr-1 daf-4 M03C11.1 abts-1 gpcp-1
unc-49 gnrr-4 egl-47 klu-2 kcc-2 dop-2 sma-9 npr-18 eat-4 glr-3 pde-3 scd-2 acy-4 dgk-1 cwp-5 dlk-1 F54C9.7 unc-43 ubc-17 twk-17 unc-79 cccp-1 unc-64 lgc-4 ubc-8
gap-1 mgl-2 unc-25 snet-1 unc-104 cmk-1 kvs-1 gpa-7 abts-3 fbxl-1 rab-3 tmc-1 cdka-1 lfe-2 lgc-31 F10E7.9 trk-1 unc-80 unc-10 cha-1 lgc-58 lgc-50 ptl-1 unc-32 nlp-1
lite-1 daf-5 rimb-1 jnk-1 ckk-1 mec-1 flp-1 pde-6 tyra-3 lin-59 gcy-15 cab-1 npr-28 dkf-2 ceh-24 unc-103 unc-77 snt-5 trp-1 amt-3 dop-5 lgc-46 gbb-1 mec-4 lgc-56
unc-108 npr-3 camt-1 gar-2 ist-1 mec-18 flp-18 pdfr-1 ser-3 egl-3 F21D12.3 unc-58 sbt-1 nlp-14 daf-37 acy-2 ptp-3 ubc-21 mod-1 tbc-16 cho-1 unc-7 gpa-2 unc-9 egl-2
lad-2 npr-27 mec-7 unc-31 unc-13 exp-1 dop-1 ace-2 mdl-1 unc-53 aat-5 unc-36 slo-2 plc-1 gcy-7 mef-2 ceh-18 madd-4 grk-2 odr-3 hda-4 mgl-3 npr-17 flp-7 pde-1
ceh-14 unc-14 lin-18 vhp-1 glc-3 npr-14 rga-6 nhr-6 acr-5 lgc-39 clip-1 nca-2 trp-2 snx-27 jun-1 unc-41 snt-4 npr-16 rbf-1 ipla-2 syd-1 egl-8 twk-7 K11H12.9 tbc-18
lin-2 odr-10 unc-2 daf-3 lgc-41 lin-14 olrn-1 kin-1 tpa-1 aex-3 cka-2 unc-73 syx-2 dop-3 sta-1 qui-1 egl-21 prk-1 dyn-1 unc-18 lgc-57 hif-1 clp-4 bug-1 gbb-2

Gene list: cellular response to metal ion (GO:0071248)
